Organism: Homo sapiens
Source: Enrichr library Orphanet Augmented 2021
Set type: genes associated with a disease
Resource: http://www.orphadata.org/

Genes (102):
ARHGEF16 EPS8L2 C1orf116 RIPK4 NECTIN4 SDR16C5 PKP3 SCNN1B TMEM141 SULT2B1 GRHL3 KRT19 EPN3 KRT18 CNKSR1 GJB5 OVOL2 SP6 TUBB4B CD164L2 AP1M2 CDH3 FGFBP1 PRRG2 LY6D
ALDH3A1 UBB C19orf33 RHOV ALDH3B2 ESRP1 RBBP8NL OVOL1 SFN KRT8 EFNA1 EIF6 CRYBG2 ITGB4 KRT16 TACSTD2 MAL2 CDH1 SERPINB5 CKMT1A KRT13 ADGRF4 ESRP2 MST1R GRB7
EPS8L1 PERP FTLP14 GPR87 CLDN7 SACK1H FOXN1 PRSS8 LYPD6B TRIM29 PRDX5 IRF6 B3GNT3 GJB4 LAD1 CRB3 NTF4 PRSS22 C11orf52 CGN EPCAM INAVA SOWAHB AAMP JUP
LYPD3 KRT6A PADI3 CLDN4 RAET1L CDC42BPG CALML5 RHOD S100A14 TMEM54 RAB25 CNFN SPRR1B SPINT1 ARPC1A SACK1B GJB3 LSR KLK8 CAMSAP3 IVL CYSRT1 CBLC TMEM125 KDF1
FXYD3 SDC1

Set: Cleft hard palate ORPHA:101023
